Organism: Homo sapiens
Source: Harmonizome dataset HPO Gene-Disease Associations
Set type: phenotype
Association: gene-phenotype associations by mapping disease genes to disease phenotypes
Measurement: association by data aggregation

Genes (19):
CCDC22, WASHC5, UFD1, SCN5A, COX7B, MYH7, TBX1, ADAMTSL2, FLNA, CHST3, ARVCF, ROR2, AGGF1, FBN1, RPS6KA3, COMT, GP1BB, HCCS, HIRA

Gene set: abnormality of the tricuspid valve
An abnormality of the tricuspid valve. (Human Phenotype Ontology, HP_0001702)
Link: http://compbio.charite.de/hpoweb/showterm?id=HP:0001702
